Organism: Homo sapiens
Source: Harmonizome dataset DISEASES Text-mining Gene-Disease Association Evidence Scores 2025
Set type: disease
Association: gene-disease associations from automated text-mining of biomedical literature
Measurement: association by text-mining

Genes (257):
ABCA1, APOB, APOA1, MTTP, ABCG1, ANGPTL3, LCAT, APOA2, SAR1B, LDLR, CETP, PCSK9, ABCG5, APOE, APOC3, LIPG, ABCG8, SCARB1, APOC2, PLTP, LIPC, LPL, ABCG4, ABCA12, XPR1,
APOA5, ABCA4, LPA, TTPA, LDLRAP1, APOA4, ABCA7, ABCA3, SREBF2, NPC1L1, ABCA13, NPC1, GPIHBP1, HMGCR, LMF1, SREBF1, PNPLA3, TM6SF2, DGAT1, APOC1, ABCA2, ABCB11, LIPA, ABCC6, PPARA,
APOD, ABCB5, PON1, INS, NPC2, APOBEC1, DGAT2, ABCC2, ABCA5, ABCB4, CYP7A1, ABCA10, PPARG, NIPSNAP3A, ALB, SCARB2, CD36, CFTR, ABCA8, NR1H3, ANGPTL4, DHCR7, VLDLR, APOM, ANGPTL8,
ABCC1, VPS13A, ABCA6, APOF, APTX, ABCG2, ABCB1, GPT, UBIAD1, SOAT2, MYLIP, NR1H4, TAP1, TAP2, MLXIPL, CYP27A1, SCAP, APOC4, MBOAT7, HSD17B13, SOAT1, ABCC8, SORT1, FXN, GALNT2,
ABCC11, MGAT1, CLU, GCKR, FABP1, LIPE, AWAT1, FDFT1, IL1B, SERPINA1, PNLIP, HDLBP, CRP, IGBP1, CP, OSBP, CYP46A1, LRAT, IL6, TRIB1, STARD4, DOCK7, ABCC3, LEP, GOT2,
LRRIQ4, PLA2G10, ABCB6, SLC27A4, HMGCS1, OLR1, HCAR3, POLG, SACS, PANK2, SCD, GCG, TLR4, TNF, DNAH8, CAV1, LRP1, VCAM1, ABCC4, SLC27A5, ABCA9, TTC39B, PNPLA2, INSIG1, ARL1,
ABCC5, PEX7, INSR, PLA2G2A, OSBPL2, PNPLA5, SAR1A, PLA2G7, APOL1, SC5D, AKT1, CPT1A, SMPD1, LPIN1, GOLPH3, PHYH, ADIPOQ, CROT, DYNLRB1, CEL, ACTB, CANX, SLC27A2, ABCC12, COQ8A,
LYPLAL1, CKMT2, PPP1R3B, ACACA, CKM, CCL2, CKMT1B, NIPSNAP3B, ARFRP1, CKB, PPARD, SETX, GPAM, ATP7B, ATP8B1, NR0B2, P4HB, ARL4C, ABHD5, ACLY, SEC13, ETV3L, HADHB, PCSK6, GRAMD1B,
ALG6, DHCR24, CES1, LRP2, CD1D, HPR, PPARGC1A, HADHA, PXDNL, RHO, PXDN, GBA2, CELSR2, TSC22D4, LRP8, APP, OSBPL7, FASN, ABCB7, SLC35F5, PEMT, ICAM1, MRPS7, SQLE, INSIG2,
HNF4A, NOS3, GPD1, STARD3, APOH, NAXE, SEC24B, ACSL5, PDIA4, CDC42, SPTLC2, PMM2, TBP, IFNG, MYO5B, GAPDH, SIL1, ZNF202, NCEH1, CPT2, MTOR, ABCB9, PLIN2, PON3, PRKACA,
NR1I2, UGCG, SELE, BCO1, NUS1, PDZK1, PRKACG

Gene list: Hypolipoproteinemia
